Organism: Homo sapiens
Source: Enrichr library BioPlex 2017
Set type: proteins that physically interact with the named protein or belong to its complex
Resource: http://bioplex.hms.harvard.edu/

Genes (16):
DGCR8, FGF8, GPATCH4, H1-6, MAGEB10, MECP2, NEUROG3, NPM1, PPAN, RBM34, RPL14, RPL18, RPL18A, RPL30, RPL37A, WDR46

Gene list: DDX56
